IMP catabolic process
Rattus norvegicus, Gene Ontology annotations

The chemical reactions and pathways resulting in the breakdown of IMP, inosine monophosphate.

Identifier: GO:0006204
Synonyms: IMP breakdown; IMP catabolism; IMP degradation
Parent terms: is a purine ribonucleotide catabolic process; is a purine ribonucleoside monophosphate catabolic process; is a IMP metabolic process
Aspect: biological process
Evidence codes: IDA direct assay; IEA electronic annotation; ISO sequence orthology

Genes annotated directly (7):
- Nt5c (5', 3'-nucleotidase, cytosolic): involved in, ISO
- Nt5c1a (5'-nucleotidase, cytosolic IA): acts upstream of or within, ISO | involved in, IEA; ISO
- Nt5c2 (5'-nucleotidase, cytosolic II): acts upstream of or within, ISO | involved in, ISO
- Pnp (purine nucleoside phosphorylase): acts upstream of or within, ISO | involved in, ISO
- Urad (ureidoimidazoline (2-oxo-4-hydroxy-4-carboxy-5-) decarboxylase): involved in, ISO
- Urah (urate (5-hydroxyiso-) hydrolase): involved in, IEA
- Xdh (xanthine dehydrogenase): acts upstream of or within, IDA PMID:1619276 | involved in, IEA; ISO
